Organism: Homo sapiens
Source: ChEA3 tissue library, all tissues
Content: genes co-expressed with the factor in samples of this tissue

Co-expressed genes (300):
SNRPG SNRPE SRP9 SRP14 SEM1 SUMO1 NDUFC1 FKBP3 SNRPF H2AZ1 SSBP1 TMA7 POMP UQCR10 LSM5 NDUFB6 PSMA4 DPY30 TMEM258 SNRPD2 NDUFB3 EXOSC8 LSM3 BEX3 LSM6
SSB NDUFB4 SUMO2 TOMM5 COXFA4 MRPS18C ATP5PO LDHB CDC26 SKP1 ATP5MG RBIS RBX1 SLIRP RPA3 ATP5MF SNRPD1 TCEAL8 SARNP OSTC HIKESHI GNG5 UBE2V2 ATP5PF NDUFS5
NOP10 PET100 EEF1E1 COMMD6 PSMA3 SNRPC PSMA2 COA3 DNAJC19 GTF3C6 TIMM8B RPL39L ENY2 GTF2A2 PSMB6 COX16 CKS2 SS18L2 SNRPB2 POLR2K CIAO2A RPL15 POLR2G POLR2I ATP5MK
MRPL13 TPRKB NDUFS4 COX7C RPL7 HMGB1 NDUFA12 ATP5MJ THYN1 IMMP1L ATP6V1G1 RPL21 RPS14 HSPE1 ROMO1 RAN TSPAN6 HINT1 COX7A2 PRDX3 MRPL51 HAUS1 ABRACL MRPL33 NDUFA1
PSMB1 CDC123 CNIH4 COX6A1 TMEM14B ACP1 TXNDC17 PCLAF BCCIP SF3B6 C11orf58 UBL5 RTRAF LARP7 GCSH PARK7 NDUFA6 NDUFB1 UQCC2 NBDY POLR2F FMC1 NDUFA13 ANAPC13 TERF1
POLR3G TATDN1 CHCHD1 PSMB5 MAD2L1 CKS1B SNRPA1 DNALI1 ATP5IF1 MORF4L1 PDCD5 MRPL22 MLF1 FANCL MAGOHB SUB1 MRPL50 SPA17 MRPS28 ATP5MC2 DGUOK MRPL39 NDUFC2-KCTD14 CETN2 SDHAF3
MICOS10 EIF3M DYNLT1 C6orf118 UQCRH USP44 SNRPD3 TRMT112 ATP5MC1 RIDA UQCRQ MORN2 UFC1 CDO1 RO60 TMX1 PDHB PHPT1 DYNLL1 LAMTOR4 SMIM26 CSRP2 MRPL42 PBDC1 POU5F1B
GMNN SPCS1 SRI ANAPC11 TMEM14C WDR54 COX5B MRPL1 DMAC1 TRAPPC2L SMIM30 METTL5 CACYBP B9D1 TMA16 NDUFAB1 ELOB PLCH1 COA6 CFAP95 PIN4 ERG28 NDUFB2 NDUFA2 NUDT5
SPCS2 DYNC2LI1 ZNF738 RPP30 GGCT BDH2 NAE1 VPS29 CALM2 TIMM10 CETN3 HMGB3 COX17 MRPL20 RPL41 TMSB15A IFT57 RPS19 TCEAL9 PSMA1 ZCRB1 TIMCC TBCA PTMA SMN2
RPS27A ESD HMGN2P4 IFT25 COMMD1 ERVMER34-1 PSMC6 SOD1 SMIM20 BCAS2 RP4-613B23.5 NDUFB8 NDUFV2 SERF2 PFDN5 TMEM231 TRIAP1 CA14 UQCC5 SEC61B DAD1 GULP1 RCN2 IFTAP BTF3L4
PTRHD1 EIF4E DYNLT2B PAIP2 ZNF22 TRIM59 NDUFAF4 PFDN4 HPF1 UQCR11 SRP19 CRYZL1 RPL36AL CCDC138 MRPL27 BCKDHB CFAP298 ATP5PB MRPS9 ARLN NUDCD2 DPM3 MRPL57 HIBCH COA4
RPS27L NDUFAF2 UFSP2 FAM162A ATP5F1C SERF1A DNAJC8 RSPH4A ISCA2 TMEM97 SPAG16 NDUFB5 MRPS33 VRK1 UQCRB ITGB3BP HDDC2 CAPZA2 CIMAP3 COX7B SAP18 ARL3 HMGN2 PTBP2 C1orf54

Transcription factor: HMGN3 (high mobility group nucleosomal binding domain 3)
